V$MSX1 01
Homo sapiens, Enrichr library Genome Browser PWMs

Set type: genes with a predicted binding motif of a transcription factor near the promoter
Resource: http://hgdownload.cse.ucsc.edu/goldenPath/hg18/database/

Genes (180):
HOXB4, LHX6, NR2F1, AIG1, TMEM59L, ELMO1, FOXP2, PIPOX, LIMS1, SPRY2, HOXC4, POU4F2, RAB2A, NTS, NDP, IMP-3, WRAP53, BNIP3L, POU2F1, POFUT4, ADAMTSL1, TP53, MAP2K7, PLAC1, ACTA1,
CDK5, ESRRA, RUNX1T1, MAB21L2, NCDN, TEX26, LOC92799, LOC143425, CAP1, FOXP1, DLX1, SIK3, EN1, PRDM9, HSD3B7, GAD1, ELL2, ADAM11, MAML2, UTP4, FSCN2, WBP2NL, NXF1, ZNF770, FOXG1,
SMAD1, BSPRY, PHOX2B, CHERP, HNRNPA1, MITF, STMN4, RTN4RL1, GSH-2, CDC14A, EOMES, FLNA, KDM4A, BDNF, EYA1, PDZD2, CBLN2, CDH5, DLL1, MAB21L1, CBX5, NT5DC2, GTPBP2, EPHA7, CRX,
PKHD1, ODAM, KCNAB1, PMP22, ETV5, COL6A3, LPXN, SIM1, LOC84661, MPPE1, NMU, ZNF532, MCTS1, ELAVL2, BCAR3, KCNJ2, HOXC6, SPOCK2, UROD, KIF1B, EBF2, NQO2, COL27A1, GRIN2B, PCDH12,
RBFOX1, FLJ37266, ZIC4, PCDHGC3, HOXA11, ARMH4, NEUROD6, CCDC3, GNA13, KMT2A, PKD1-LIKE, RAP2C, CBFA2T2, SPAG5, VCAM1, BMAL1, TMEM126B, CCKAR, NKX2-1, SLC6A14, VAV1, CACNA1H, SHOX2, GPR12, IL1RAPL1,
MGC13053, SND1, HOXD3, GRK6, C12orf42, DRD3, TRERF1, ZIC1, HEMK2, SALL1, MACROH2A1, SOX4, SKIL, DNAJB4, SPTB, MORC4, ARL6IP5, RREB1, WNT6, MDGA1, JAK3, NKX2-2, ARX, POSTN, RARB,
SHC4, TUT1, EHD4, ING3, INHBA, NOG, AFF3, HABP2, HOXB7, ASB5, HMGN2, CEP41, CALM1, BARHL2, SH3BGRL2, THUMPD2, NOL4, FLJ39075, FAM13B, SYTL2, NPEPL1, KIF9, KRT25, BTBD9, KCTD5,
LINC00311, DLX5, SLC4A2, NR6A1, MSX1
